establishment of mitotic sister chromatid cohesion
Xenopus laevis, Gene Ontology annotations

The process in which the sister chromatids of a replicated chromosome become joined along the entire length of the chromosome during S phase during a mitotic cell cycle.

Identifier: GO:0034087
Parent terms: is a establishment of sister chromatid cohesion; is a mitotic cell cycle process; part of mitotic sister chromatid cohesion
Aspect: biological process
Evidence codes: ISS sequence or structural similarity

Genes annotated directly (1):
- naa50.S (N(alpha)-acetyltransferase 50, NatE catalytic subunit S homeolog): acts upstream of or within, ISS
